Transcription factor: TIGD4 (tigger transposable element derived 4)
Species: Homo sapiens
Database: ChEA3 tissue library, adipose
Content: genes co-expressed with the factor in samples of this tissue

Co-expressed genes (300):
HSPA5, HPS3, ODAD4, CWC27, SPMIP4, PPM1E, RMI1, GDAP1, HSP90B1, IL6ST, TCEA1, RDX, DLK1, ZBTB26, MGME1, MBLAC2, MATCAP2, ZNF300, ICAM5, HS6ST3, AC133551.1, FBXL21P, NXF2, NEUROG2, TMEM123,
SUPT16H, TAX1BP1, DAP, EEF1A2, EXTL2, CLINT1, RNF145, NFYAP1, RPAP3, STRA6, TES, THAP10, ITGA2, DGAT2L7P, C18orf54, CD44, KRT86, RAD54B, GTF2H2C_2, PRNP, AP2B1, AADAT, MAGEA2, HMGN1, BIVM,
BRCC3, ASNSP1, PFN2, CACNG6, TMX3, MTNAP1, GANAB, ARMCX3, PTGES3, NKX2-4, TAF7, SRP68, POGLUT2, SAGE1, FBLL1, DENR, TOX2, B3GALNT1, HDAC2, TRAM1, CBX3, ATIC, MZT1, FANCF, ACTR2,
CFAP53, UBXN4, CYP2S1, ABITRAM, ALX1, OR11H1, DYNC1I2, MTRR, CENPS, ALKBH8, B4GALNT4, RP11-686D22.3, TRIM36, HS6ST2, BORA, PGBD1, KDELR2, MRPL45P1, VANGL2, EN2, APP, PNMA8A, ZNF711, MTPN, HSPA9,
POGLUT3, STT3A, RECQL, HCN2, SMIM15, UBLCP1, ZBED8, POLR2M, CACNG7, SUMO2P17, G3BP2, NUDT21, RP11-686D22.7, ENOPH1, USP44, ZCCHC3, MAGEA5P, TRAM1L1, RP11-611L7.2, TTC8, DCLRE1A, TM9SF2, CCDC34, CLDN12, SRP72,
STAU1, TMED7, LHX8, SASS6, TM2D2, EML5, HTR7, CNPY4, CLIC4, RP11-402P6.12, XRCC4, ARCN1, JRKL, LHX1, SLC4A11, MRFAP1, DZIP1, ALG1L14P, ERLIN1, SNRNP48, NKRF, C5orf15, SPIN1, HYOU1, TAS2R38,
GLT8D1, DSCC1, CCT6A, RBM7, ZG16B, VENTXP5, TSPYL4, AARS1, NKX2-6, MAGEA10, ATP5PBP4, C8orf48, SLC27A6, TRIQK, PCNP, ZCCHC10, AC006987.4, NR1H4, GDF1, DNAAF3, WDR53, C10orf88, USP1, POLR3G, NKAPD1,
METTL4, PDIA3, NSUN7, DLL3, MORN4, SLC25A24P2, CH507-236L23.2, CH507-338C24.2, SLC35B3, DEK, SMC2, PEX12, YAE1, SEL1L3, ABCC4, RBM18, CSAG4, ZWILCH, NCBP2, TP53TG3C, PASD1, HDAC1, GSPT2, ARL14EPL, DLX1,
UBE2J1, VN1R108P, ERLEC1, CDH13, GORAB, HSPA13, FKBP1B, UBE2H, C4B_2, TPT1, HRH1, WARS1, HOMER2P1, LMAN1, LZTFL1, ATXN10, TPTE, MEX3A, SPTSSA, TNFSF11, PLAT, METTL18, CT45A5, HSP90AA1, EEF1E1,
TRIB3, FIGNL1, GNG12, GOT2, DRC10, LRRC3C, ENDOD1, PDIA4, EXOSC9, ARL13B, CT45A10, MAP1LC3B, MCFD2, ZNF214, GOLGA5, LRCH2, MBTPS1, TRMT1L, MIS12, NBR1, CBX3P2, SSB, DDX1, GAS2, SET,
DKK3, SMARCA1, EID1, ZBED8L, ARMCX2, ITGA3, MAGED2, MEIOB, DSTN, EFCAB7, RP11-462H3.2, GLIPR1, DLX2, CDK7, PRTFDC1, ADAM9, MSH2, BIRC2, FTH1, MIS18A, GOLM1, TSLIG3A, TWF1, IGLV5-52, KIF3A,
BBS10, ZNF230, C20orf96, AC002069.6, STK32B, SFR1, SLC10A4, RELL2, ETV4, RFXAP, RAC1P9, HSDL1, HESX1, ZNF146, TSN, DNAJB11, ENPP7, TUSC3, MORF4L1, UBQLN2, UBE2Z, CAAP1, FASTKD3, FMO4, FCF1P2
